Organism: Mus musculus
Source: Rat Genome Database disease ontology annotations
Evidence codes: IAGP association of genotype and phenotype; ISO sequence orthology

Genes annotated directly (2):
- Abhd5 (abhydrolase domain containing 5): IAGP from MouseDO; ISO from CTD; ISO from OMIM; 1 more
- Pnpla2 (patatin-like phospholipase domain containing 2): ISO from ClinVar PMID:16150821

Disease: Chanarin-Dorfman syndrome
A lipid storage disease that is characterized by accumulation of triglycerides in the cytoplasm of leukocytes, muscle, liver, fibroblasts, and other tissues.
Identifier: DOID:0050729
Synonyms: ABHD5-RELATED CONDITION; CDS; Chanarin-Dorfman disease; DCS; ichthyosiform erythroderma with leukocyte vacuolation; ichthyotic neutral lipid storage disease
Parent terms: is a autosomal recessive congenital ichthyosis; is a muscular disease; is a lipid storage disease
Child terms with annotated genes: Neutral Lipid Storage Disease with Myopathy (1)
